Set: Lymphoblastoid BTO:0000773 X126.126 HM23.GM12878
Species: Homo sapiens
Database: Enrichr library ProteomicsDB 2020
Set type: proteins with high abundance in a cell line or tissue by mass spectrometry
Resource: https://www.proteomicsdb.org/

Genes (663):
PHF21A, IMPA1, ZNF143, CD69, ADAP1, SIPA1, RSF1, HAUS8, DDX23, ELL, USP24, TNPO2, CIAO1, VPS11, EVI2B, LARP6, GGA3, OR1M1, DNAJC13, SEC23IP, SLC35B3, RPUSD3, HLA-F, HTRA2, MON2,
MIS12, GRAP, BCKDHA, GLE1, TMC8, PTPN2, REST, FAAP100, TBC1D17, CMC1, CUL3, SF3A2, UBE2G2, UBL5, PNKP, CHERP, CDC42SE1, PIK3CD, XPOT, TBK1, BRK1, KDM6A, NUP98, DCAF11, POLR2E,
HTT, INPP5B, RARS2, RRS1, PIN4, MECR, PLXNA2, MRPS21, PPAN, CD79B, SRR, NMD3, ALDH16A1, CDC16, WDR11, SARM1, RP9, ENOPH1, DENND4B, DNAJC19, GATM, TRAPPC2L, MYO6, SAE1, GRK2,
DDX41, HEATR5B, TMEM143, ALKBH4, CAMK2D, BLOC1S3, PTEN, ARSA, ATRIP, CDIPT, AGPAT5, PRKD3, AHDC1, RBPJ, TMEM230, DNAH17, HEXA, RAF1, NEMF, CD27, ANAPC7, GSTM1, DACH2, VEZT, RBL2,
SEC24A, WDR26, NDUFAF1, PTDSS1, COG4, RSRC2, PARP14, AKAP8, SNRNP35, TLK1, NCBP2, TLE3, LSS, RNF114, MKNK2, RECQL5, GMIP, SON, CHUK, ADA, AKAP9, LRSAM1, IKBKB, PTK2B, GGA1,
DDX18, HLA-DMA, METTL16, GABPA, STAT6, FUT8, DENND4A, TOP1, MRPL21, UAP1L1, ADH6, YEATS4, RAB9A, ISY1, LATS1, MED23, USP47, NTMT1, NDE1, EIF2B3, POLD2, TLR7, CHD1L, NOTCH1, MRPL30,
UNC93B1, UPF2, NUDT3, POLI, PHF12, GABPB1, NDUFS1, CUL1, ELMO1, LCMT1, SMCHD1, MRPL1, C11orf68, NF1, AGPS, ZBTB2, LMTK2, GMPPB, CUL4B, PITPNM1, SEL1L, MTHFS, MRPS18B, MTA2, ARHGEF12,
VAMP7, IQSEC1, HAGH, NBN, TRIP10, PTPN9, SH3KBP1, BCS1L, TRAPPC8, METTL8, FCGR2B, ARMC6, TSLIG3A, MAPK9, SLBP, DGKE, MANSC1, ATP13A1, APOL3, EED, MT-CYB, MAP3K7, SOAT1, CD180, BYSL,
RFC3, INTS3, RGL2, MRPL17, SLC16A10, PLEKHF2, GTPBP1, GPHN, IGHD, PREX1, XPNPEP1, CDK5RAP1, SKIC3, MYD88, MRPS9, MPI, TRAPPC6B, IVD, LCK, H6PD, GEMIN2, TRPT1, GMPR2, EIF2B1, RABGGTA,
ABR, AGA, BOP1, EXOC1, ACAD9, NEK9, FBXO11, DCTN3, FKBP11, NAPSA, DNAJC9, RNGTT, POLE3, MEF2D, DNM3, BCL2, SGF29, WNK1, STARD13, CDKN2AIP, EPC1, SAMM50, CCAR1, SNX20, EARS2,
EXOC6, CYBB, TSLIG2, STAM2, MTX3, RASAL3, DHFR, SPAG7, TTC39A, SFSWAP, NAT10, NSF, STARD9, RDH14, PPP1R10, STAMBP, DOCK2, HM13, DDA1, PCK2, CDC27, PPP6R3, CCDC43, CMPK2, ADPRH,
OSGEP, MAPK8, GNL1, TRERF1, PMVK, AMPD3, SLC25A20, EGLN1, NKRF, CELF2, IFIT5, CSTF3, TEX30, CLN5, SFT2D2, MAD1L1, ELP4, OCIAD2, ENY2, PLCG2, DDX55, COL6A6, SEC14L1, POLR2B, IDE,
TRAFD1, MYO1E, LAS1L, HERPUD1, NFS1, AP4B1, SECISBP2L, ARL8B, TBC1D10A, MRPL23, MIOS, INTS4, MT-ND5, GBP2, WASF2, CKAP5, ASMTL, ARHGAP27, DENND2D, PEG10, LYST, CCDC25, XRN2, PPP3CA, ZC3HC1,
FAS, MAGT1, MX2, MYCBP, CPSF4, IKZF2, TNRC6C, BRD4, BPGM, TMEM208, IL2RG, DNAJA3, PTDSS2, RALBP1, ZNF687, HLA-DOA, FUNDC2, LRCH3, SPC24, SENP6, TMEM9B, CPT2, PATL1, HMOX2, STK3,
CASP4, PEF1, PRPF6, GCDH, MRRF, MRPL57, INTS9, TPCN1, XPC, ARIH2, NUP43, OAS3, RBBP9, MFSD6, CTNNBL1, PXMP2, FCER1G, NOL9, GIMAP2, RACGAP1, PSMF1, IFIT2, COPG1, AKAP17A, WIPF1,
NSL1, ANKIB1, CLPB, AP1M1, DRG2, TXNL4A, SORL1, FAM120B, TUBGCP3, HLA-E, GCA, FNBP4, IRF3, ADNP, PTER, VPS37A, LNPK, VPS28, NUP133, ZNF788P, GAK, PUDP, ICMT, HSD17B8, CDC34,
LRRC40, ABHD12, RNMT, JUNB, LHFPL2, PGP, SIRT2, PALM2AKAP2, SREBF2, DLGAP4, MTIF3, STX5, GTF2I, TPP2, SLAMF7, IRAG2, SCO2, GTF2IRD1, ALG3, NAT1, TBCD, ARAF, GPAA1, COG7, FOXK1,
GTF2A1, USE1, FNTA, SNX14, MYO9B, RASA2, ZNF800, MICALL1, DENND1C, EVI5, PHF23, SIRT5, ACBD3, SNX11, TTC39C, SSBP2, ADSL, MAP3K5, ARID1A, KBTBD8, GFER, CTR9, TGOLN2, SIK2, SRP54,
TRAPPC1, TSR1, RMDN1, MED14, DESI1, ADAR, RAD9A, THEMIS2, PAG1, SYNRG, NAGA, GPX1, FAM184A, SCFD2, AP2A1, SYMPK, PRIM2, TIPIN, POLG2, MED15, HGS, MRPL35, SLC39A11, KIAA2013, RFC2,
VPS72, PRKRA, BNIP3, MEAF6, TNFAIP3, CYB5R2, NARF, TMEM41A, SUGT1, OXSR1, ORC1, THOC7, POU2F2, PFKFB4, MRPL24, IGBP1, ITPR2, DNAJC30, SCPEP1, CENATAC, SVIP, ASL, EBNA1BP2, KIF21A, USP40,
SEC24C, ETV6, ACSF3, FRYL, EPM2AIP1, SLC16A7, AHCTF1, SAMD9L, NT5C, B4GALT1, ITGA4, NUP37, COMMD4, UTP20, TMED8, WDFY4, TMUB1, SRP68, HLA-DQA1, BCOR, AHR, RAB3GAP2, MRPS27, UBE2R2, BARD1,
PPIE, RAB8A, SEMA7A, BTLA, RAVER1, DAP3, CSNK2A2, WDR91, PCYT1A, HSPA4L, SMC2, IAH1, SS18L1, USP5, DHX38, OSBPL8, PEX11B, USP38, NDUFB3, ADAT1, SKIC2, BRD7, RGS14, HEATR3, PARP12,
PQBP1, AGL, TNRC18, MTRF1, SART3, AUP1, DVL2, CNOT1, INTS10, CSPP1, DICER1, GPRIN1, CBFA2T2, LRBA, TBX3, CASZ1, LPCAT4, MTMR14, UBE2H, SAAL1, FKBP5, LRRC47, SLC75A1, ELMOD2, DNM2,
SNX2, SP1, MIER1, TRAPPC3, AP1S2, NDEL1, DPAGT1, POLDIP3, VPS45, RABEPK, OGDH, RABGAP1, HBS1L, IRF8, TBC1D9B, RAP2C, CIAPIN1, MRPL38, KXD1, AURKAIP1, TRABD, HERC1, IREB2, GSTM2, RNF213,
RPAP3, POP1, AGK, SLC15A4, MRPS2, MCCC1, COMTD1, PDS5B, TTC1, ALOX5, ARHGAP39, PARP9, NUP107, KIF1C, SNF8, MRPS31, CSTF1, EHMT1, TPMT, RBMXL1, LARS2, TAF1C, DNAJC2, NEDD1, STK33,
PAPOLA, VPS25, DTWD2, TTC21B, NELFE, COG6, CTBS, TRIM23, NCKIPSD, LOXHD1, THUMPD1, DIS3, SUPV3L1, KIF2A, LAPTM5, CLPTM1, CDC50A, ZNF318, CYP51A1, VHL, ABHD6, TFIP11, ATP6V1D, RFC5, TAMM41,
TMX2, PIP4K2C, MAP4K1, CCNDBP1, AP3S1, HSD17B7, TES, PPP1R12A, ITGB8, LNPEP, RAB4B, NFKB1, PPIL2
